GO0016272 prefoldin complex
Mus musculus, miEAA, miRWalk GO mature

microRNAs (6):
- mmu-miR-26a-5p
- mmu-miR-223-3p
- mmu-miR-181a-5p
- mmu-miR-340-5p
- mmu-miR-9-5p
- mmu-miR-425-5p
